# EvgA iModulon

Organism: Escherichia coli K-12 MG1655
Source: iModulonDB, dataset precise278
Method: independent component analysis of an RNA expression compendium
Expression variance explained: 0.00%

Member genes:
- narK (b1223): nitrate:nitrite antiporter NarK [Inorganic ion transport and metabolism]
- narW (b1466): NarW, putative private chaperone for NarZ nitrate reductase subunit [Energy production and conversion]
- narY (b1467): nitrate reductase Z subunit beta [Energy production and conversion]
- narZ (b1468): nitrate reductase Z subunit alpha [Energy production and conversion]
- narU (b1469): nitrate/nitrite transporter NarU [Inorganic ion transport and metabolism]
- ydeO (b1499): DNA-binding transcriptional dual regulator YdeO [Transcription]
- ydeP (b1501): putative oxidoreductase YdeP [Energy production and conversion]
- asr (b1597): acid shock protein
- ogrK (b2082): prophage P2 late control protein OgrK [Transcription]
- yegR (b2085): uncharacterized protein YegR
- rcnA (b2106): Ni(2(+))/Co(2(+)) exporter [Intracellular trafficking, secretion, and vesicular transport]
- emrY (b2367): tripartite efflux pump membrane subunit EmrY [Amino acid transport and metabolism]
- emrK (b2368): tripartite efflux pump membrane fusion protein EmrK [Defense mechanisms]
- yfdE (b2371): acetyl-CoA:oxalate CoA-transferase [Energy production and conversion]
- yfdV (b2372): putative transport protein YfdV [Intracellular trafficking, secretion, and vesicular transport]
- oxc (b2373): oxalyl-CoA decarboxylase [Amino acid transport and metabolism]
- frc (b2374): formyl-CoA transferase [Energy production and conversion]
- yfdX (b2375): protein YfdX [Function unknown]
- ypdI (b2376): colanic acid synthesis putative lipoprotein YpdI
- btsT (b4354): pyruvate:H(+) symporter [Signal transduction mechanisms]

Regulator: EvgA
Function: Acid and osmotic stress response
Category: Stress Response
Overlap with the known regulon: precision 50%, recall 62%
